Gene set: Zyflamend
Species: Homo sapiens
Database: Harmonizome dataset CTD Gene-Chemical Interactions
Link: http://ctdbase.org/detail.go?type=chem&acc=C519312
Set type: chemical
Association: gene-chemical associations by manual literature curation
Measurement: association by literature curation

Genes (9):
IL1B, PTGS2, CYP1B1, CYP1A1, RELA, AKT1, CYP19A1, AHR, TNF
